Organism: Rattus norvegicus
Source: miEAA, Cellular miRNAome Highly expressed mature

microRNAs (4):
rno-miR-375-3p rno-miR-7b rno-miR-21-5p rno-miR-200c-3p

microRNA set: Highly expressed in Beta cell derived
